# POZ domain binding

Organism: Caenorhabditis elegans
Source: Gene Ontology annotations
Aspect: molecular function
Evidence codes: IPI physical interaction

Binding to a POZ (poxvirus and zinc finger) domain of a protein, a protein-protein interaction domain found in many transcription factors.

Genes annotated directly (1):
- cul-3 (Cullin family profile domain-containing protein;Cullin neddylation domain-containing protein;Cullin-3): enables, IPI with mel-26 PMID:22621901

Identifier: GO:0031208
Synonyms: broad-complex, tramtrack, and bric-a-brac domain binding; BTB domain
Parent terms: is a protein domain specific binding
